Organism: Homo sapiens
Source: Probes & Drugs

Targets (10):
- ALDH1A1 (aldehyde dehydrogenase 1 family member A1): biochemical pActivity 5.82
- AMPC: biochemical pActivity 4.35
- FFP: biochemical pActivity 4.55
- HTT (huntingtin): biochemical pActivity 4.65
- KMT2A (lysine methyltransferase 2A): biochemical pActivity 4.55
- MAPT (microtubule associated protein tau): biochemical pActivity 5.3
- MEN1 (menin 1): biochemical pActivity 4.55
- RORC (RAR related orphan receptor C): biochemical pActivity 6.22
- RXFP1 (relaxin family peptide receptor 1): biochemical pActivity 4.6
- TGR: biochemical pActivity 4.45

Compound: PD227497
